# NADH dehydrogenase activity

Organism: Dictyostelium discoideum
Source: Gene Ontology annotations
Aspect: molecular function
Evidence codes: IBA biological aspect of ancestor; IEA electronic annotation; ISS sequence or structural similarity

Catalysis of the reaction: NADH + H+ + acceptor = NAD+ + reduced acceptor.

Genes annotated directly (3):
- pyroxd1 (pyridine nucleotide-disulfide oxidoreductase domain-containing protein 1): enables, ISS; IEA
- ndufa9 (NADH dehydrogenase [ubiquinone] 1 alpha subcomplex subunit 9, mitochondrial): enables, ISS
- aif (apoptosis inducing factor): enables, ISS; IEA

Genes annotated directly: enables, IEA (4):
DDB_G0270104, DDB_G0271532, DDB_G0290197, DDB_G0295661

Genes annotated directly: contributes to, IBA (4):
ndufv2, nad4, nad1, ndufs8

Further genes annotated to more specific terms (12):
nad5 nad6 nad11 nad7 nad4L nad3 nad2 ndufs7 DDB_G0288729 ndufv1 ndufs4 nad9

Identifier: GO:0003954
Parent terms: is a oxidoreductase activity, acting on NAD(P)H
Child terms with annotated genes: NADH dehydrogenase (ubiquinone) activity (16); NADH dehydrogenase (quinone) (non-electrogenic) activity (3)
